Organism: Homo sapiens
Source: miEAA, GO Annotations indirect mature

microRNAs (79):
hsa-miR-378f, hsa-miR-200b-3p, hsa-miR-1288-3p, hsa-miR-4328, hsa-miR-107, hsa-miR-1269a, hsa-miR-9-5p, hsa-miR-4691-3p, hsa-miR-8063, hsa-miR-490-3p, hsa-miR-19a-3p, hsa-miR-146a-5p, hsa-miR-378i, hsa-miR-1301-3p, hsa-miR-513b-3p, hsa-miR-375-3p, hsa-miR-5581-3p, hsa-miR-539-5p, hsa-miR-451a, hsa-miR-378d, hsa-miR-935, hsa-miR-526b-5p, hsa-miR-5680, hsa-miR-5190, hsa-miR-580-3p,
hsa-miR-4684-3p, hsa-miR-877-5p, hsa-miR-519d-5p, hsa-miR-146b-5p, hsa-miR-515-5p, hsa-miR-3682-3p, hsa-miR-490-5p, hsa-miR-378h, hsa-miR-340-5p, hsa-miR-200c-3p, hsa-miR-27b-3p, hsa-miR-7156-3p, hsa-miR-422a, hsa-miR-18a-5p, hsa-miR-27a-3p, hsa-miR-378e, hsa-miR-193b-3p, hsa-miR-4276, hsa-miR-1272, hsa-miR-7153-5p, hsa-miR-136-3p, hsa-miR-587, hsa-miR-7-5p, hsa-miR-1269b, hsa-miR-4515,
hsa-miR-335-5p, hsa-miR-378a-3p, hsa-miR-5695, hsa-miR-6077, hsa-miR-4740-5p, hsa-miR-5094, hsa-miR-181a-2-3p, hsa-miR-6516-5p, hsa-miR-5047, hsa-miR-3690, hsa-miR-378c, hsa-miR-4252, hsa-miR-103a-3p, hsa-miR-7157-5p, hsa-miR-378b, hsa-miR-4477b, hsa-miR-19b-3p, hsa-miR-195-5p, hsa-miR-651-3p, hsa-miR-429, hsa-miR-4251, hsa-miR-155-5p, hsa-miR-4717-3p, hsa-miR-589-5p, hsa-miR-4700-3p,
hsa-miR-619-3p, hsa-miR-192-3p, hsa-miR-4310, hsa-miR-519e-5p

microRNA set: cellular hypotonic response (GO:0071476)
